# inferior hyohyoid

Organism: Danio rerio
Source: Alliance of Genome Resources curated wild-type expression
Aspect: zebrafish anatomy

Hyoid muscle that originates at the anterior ceratohyals and inserts into the mesial aponeurosis, meeting its contralateral counterpart.  The inferior hyohyoid is responsible for adduction of the hyoid arch.

Genes expressed here (5):
- actn1 (actinin, alpha 1): (Larval:Day 5, RNA in situ) PMID:22253474
- tnnc1b (troponin C type 1b (slow)): (Larval:Day 4, RNA in situ) PMID:18480160
- smyhc2 (slow myosin heavy chain 2): (Larval:Day 4, RNA in situ) PMID:18480160
- actn3a (actinin alpha 3a): (Larval:Day 5, RNA in situ) PMID:22253474
- smyhc1 (slow myosin heavy chain 1): (Larval:Day 4, RNA in situ) PMID:18480160

Identifier: ZFA:0000522
Synonyms: inferior hyohyoids
Parent terms: is a hyoid muscle; part of hyohyoideus
